Organism: Homo sapiens
Source: ChEA3 tissue library, breast
Content: genes co-expressed with the factor in samples of this tissue

Co-expressed genes (300):
OR4K1, ZNF123P, TRPC5, ASS1P11, CLDND2, SLC39A2, RP11-80I15.1, MTCO1P49, GAL3ST3, MTND2P7, OR2F2, RP11-577N1.2, CTC-457E21.7, RP11-48B3.2, PHB1P17, OR52B3P, COPS5P1, RP11-678D18.1, RP11-572H4.1, FAM47DP, CTD-2057J6.1, NENFP1, RP11-540B6.2, AC139712.2, RP11-63E5.1,
AC073143.1, RP11-655M14.14, RP11-413E6.2, RP11-14C10.2, CICP8, RP11-434J24.2, JKAMPP1, HNRNPABP1, RP11-12D5.2, ARL13A, RPS6P12, AF241726.2, RP11-79L9.2, RP11-83M16.1, WFDC1, CTD-2355J17.2, FAM90A8, VSIG8, OR4A11P, ALPG, RP11-123C5.5, RP11-170N16.1, SIGLECL1, RPL35AP, RP11-622C24.1,
POU3F4, RP3-378P9.1, IGHVII-65-1, RP11-114M5.3, FAM90A25P, RP11-366M4.17, SOD1P2, RP11-748L13.2, RHOXF2B, LLNLR-271C9.1, RP3-380C13.2, AC006133.7, PLCE1P1, TATDN2, RP11-598O8.1, TEX38, AC127383.1, NPHS2, TCP10L2, AVPR1B, LDLRAD1, OR55B1P, RP11-19P22.7, ITK, ACTRT2,
NPRL2, SETP20, DNAJB5, CTC-360J11.4, KCNJ13, RP3-378P9.2, EIF4A2P5, RP11-107P7.1, TTC16, RSL24D1P5, PRSS54, RP11-1O7.1, CDC42P4, SETP6, GAS2L1P2, C16orf46, ARIH2, PYHIN5P, ST13P10, PRDX3P1, ST13P12, SMTNL2, RPL23AP34, RP11-435I3.1, IGKV2D-19,
RPS8P3, CH25H, TCP10L, RP11-308D16.1, SLC22A24, ZNF80, RP11-435F13.2, AZGP1P2, EPO, OLIG2, RP11-11M20.2, RPL7P46, CYP2W1, RPL35AP3, CH507-236L23.4, PTPRH, OR5W2, RP4-663N10.2, TRAV17, U82671.8, TEX13C, AC096579.13, TCEA1P1, RP11-66C24.1, FOXD4L3,
KRTAP5-6, KRT82, NOA1, RP11-476I15.6, RP11-823P9.3, ZNF575, OPN1MW, CFAP73, RPL12P8, RP11-640I15.2, RP11-180P8.5, CTC-303L1.1, PSMA2P1, MRPS36P5, STX8, AC005229.7, RP11-456J20.2, NPIPA5, SLC5A9, IGHVII-49-1, RP11-218D6.3, OR56A5, RP11-114M5.1, SNX29P1, RPL21P6,
CYCSP20, KB-1683C8.1, FP325331.1, RP11-39H3.1, RP11-597A11.4, DPRXP4, GXYLT1P1, OR1J4, OR10A6, PARP12, CCNY, RP11-142L1.3, PPP1R2P6, ZNF965P, MRPL2P1, EMC9, RPL31P41, AC008427.2, CTC-471J1.10, OR1D2, CINP, ARID3C, DIS3L2P1, TTC29, RP11-160C18.2,
OR5G5P, RP11-530I17.2, OR10S1, ZIK1, AC018463.5, FAM90A28P, BMS1P16, GAPDHP15, ZSWIM5P2, AXDND1, DIRC3, RP11-548K12.5, RP11-347H15.5, KRABD2, CHD5, TRBV9, RP11-269M20.1, SLITRK1, PRAMEF34P, AC005336.5, KCNIP3, RP11-757O6.7, MRPL2, CNTN2, SV2C,
GH2, MARK2P10, KSR1, STYXL2, ACOXL, RP11-440I14.4, RP11-93O14.1, RP1-161C16.1, RP11-690C23.3, TRIM21, ADAMTS7P3, OR4C13, PRSS55, EEF1GP5, RPL7L1P13, RP11-490K7.4, RP11-486A14.1, OR4C7P, TCEAL7, OR5H3P, NFX1, URGCP-MRPS24, GRK1, MS4A4E, CTBP2P1,
OPCML, PLCZ1, KATNBL1P4, RHEBL1, BUB3P1, RP11-120J4.1, RP11-114H7.2, RPS6P25, HIGD1B, FBXL9P, PTPN5, RPLP1P6, FUT2BP, HOXD3, TOMM22, GAPDHP14, AC002519.6, BACC1, TMEM239, TIGD6, UBE2MP1, RP11-58A17.2, SLAMF7, FMO11P, IGKV1D-17,
RP11-501C14.7, FAM90A20, SYNE1, DRGX, CTC-235G5.2, RPEP1, MAP6, RP11-8J23.1, RP11-114H24.2, MTATP6P25, IL36B, RP11-357G3.2, RPL5P9, OR6B3, KIAA2012, ABCB11, RP11-690C23.5, TRIM51EP, RPS2P48, THSD7A, RPL7AP7, DLEC1P1, GEMIN8P4, OR10D3, WBP11P1,
HCK, RP1-8B22.2, CH507-154B10.3, PRKAG3, RP1-202I21.3, CLEC20A, CDRT15L2, CNPY1, AC104306.1, AP000949.1, NUP210P2, RP11-958J22.2, ENPP7P1, AC097711.1, CCL3P1, NF1P9, CTD-3233P19.7, TNFSF12-TNFSF13, EXD1, NRTN, LL0XNC01-240C2.1, NOP9, FIRRM, OR13D3P, RPL8P2

Transcription factor: TBX20 (T-box transcription factor 20)
